# ZNF326 (zinc finger protein 326)

Organism: Homo sapiens
Source: ChIP-Atlas target genes
Method: ChIP-seq peaks within 1 kb of the transcription start site, averaged over public experiments; at most 1,000 genes are listed

Genes ranked by mean peak score (165):
NPAS4, MTRNR2L2, XKR7, IQSEC3, MTRNR2L8, MRPL53, HTR5A, GLRA1, CELSR3, RCCD1, L1CAM, RAB37, EPHA10, ATXN2L, CPLX2, FARP2, TEDC1, GCAT, CHGB, RAD23A, LHFPL5, MYL5, NPB, NXF1, CEMP1,
SPSB2, PABPN1, PYROXD2, AJM1, SURF6, SCRT1, HES3, MRPL28, PCBP4, WDR74, MAPK8IP2, TNFSF14, ZBTB12, CYB5R4, SNAP25, GPR137, BARHL1, ZNF34, TPM1, THOC5, MRPL33, GPAA1, HEATR5A, SVOP, MDP1,
PHF1, KCNH6, CLVS1, PDE4C, HPCA, ANK1, RGPD2, RGPD1, CUL9, VGF, PCGF1, SST, TNFRSF6B, GRM1, PTPRN, EDC4, C16orf46, ADNP, SIRT5, SRRM3, SCRIB, LRRC73, H4C12, STAT3, IRF9,
EXOSC6, ACSL6, SCGN, CCDC92B, TMEM80, NTSR2, DEAF1, ZFAND2B, MIOX, TRIM46, STX16, RTEL1, KRTCAP2, DPY19L4, WDR24, ADARB1, IPO4, EPN1, UCKL1, CIAO3, PRMT5, SLC39A3, PRKAG1, GEMIN4, CHRM4,
SNAP47, ZNF580, WDR36, RABGEF1, ZFTRAF1, GMPPB, AAR2, SEZ6, NPPB, FAM227B, DTWD1, MVB12A, SIVA1, SDR39U1, NRL, UBTF, OGDHL, HNF1A, DNAJC5, TACO1, ZNF446, TM9SF1, IMPDH2, MZF1, REX1BD,
GGA2, SPAG4, DHRS4L2, CYBA, MPV17, WNK4, TOB2, PSMD6, POMZP3, PCID2, CUL4A, EVI5, FDX2, THOC3, YJU2B, DVL2, ZBTB45, UQCC5, FADS2, BPIFB2, POMT1, EFTUD2, DNAAF19, TINF2, IFT38,
CELF1, GPN2, ABTB1, SF3B5, HECTD1, TTI2, THUMPD1, PSMB10, DTD2, CDK11A, ACOX3, DARS1, EIF2D, MIA2, HSD3B7
